TAPBP (Homo sapiens): relations recorded in curated interaction databases

TAPBP interacts with ASIC4 (BioGRID) [PMID 33961781]; ATG16L1 (BioGRID) [PMID 30196744]; ATP6V0C (BioGRID) [PMID 33961781]; B2M (IntAct/BioGRID/HPRD) [PMID 9545232, 17055437, 26439010]; BRICD5 (BioGRID) [PMID 33961781]; BTNL2 (BioGRID) [PMID 33961781]; CALR (IntAct/BioGRID/HPRD) [PMID 8769474, 9545232, 10508608, 11823531, 17055437, 30021884]; CANX (HPRD) [PMID 9545232]; CDHR4 (BioGRID) [PMID 33961781]; CFTR (IntAct) [PMID 26618866, 29924966]; CHRNB4 (BioGRID) [PMID 33961781]; CHST8 (BioGRID) [PMID 33961781]; CLEC4E (BioGRID) [PMID 33961781]; COPB1 (BioGRID/HPRD) [PMID 11884415]; COPG1 (BioGRID/HPRD) [PMID 11884415]; COPG2 (HPRD) [PMID 11884415]; ECEL1 (BioGRID) [PMID 33961781]; ELAVL1 (BioGRID) [PMID 19322201]; ESR1 (IntAct/BioGRID) [PMID 31527615]; ESR2 (BioGRID) [PMID 29509190]; ETFB (IntAct) [PMID 26439010]; EZH2 (BioGRID) [PMID 36517590]; FAM20C (BioGRID) [PMID 32149426]; FBXO2 (BioGRID) [PMID 33961781]; GCGR (BioGRID) [PMID 33961781].
TAPBP interacts with GGH (BioGRID) [PMID 33961781]; GXYLT1 (BioGRID) [PMID 33961781]; H4C1 (BioGRID) [PMID 30804502]; H4C11 (BioGRID) [PMID 30804502]; H4C12 (BioGRID) [PMID 30804502]; H4C13 (BioGRID) [PMID 30804502]; H4C14 (BioGRID) [PMID 30804502]; H4C15 (BioGRID) [PMID 30804502]; H4C16 (BioGRID) [PMID 30804502]; H4C2 (BioGRID) [PMID 30804502]; H4C3 (BioGRID) [PMID 30804502]; H4C4 (BioGRID) [PMID 30804502]; H4C5 (BioGRID) [PMID 30804502]; H4C6 (BioGRID) [PMID 30804502]; H4C8 (BioGRID) [PMID 30804502]; H4C9 (BioGRID) [PMID 30804502]; HCST (BioGRID) [PMID 33961781]; HFE (BioGRID) [PMID 33961781]; HLA-A (IntAct/BioGRID/HPRD) [PMID 8769474, 10508608, 11884415, 17055437, 24163410, 26439010]; HLA-B (BioGRID/HPRD) [PMID 10508608, 33961781]; HLA-C (BioGRID/HPRD) [PMID 8769474, 33961781]; HLA-DMB (BioGRID) [PMID 33961781]; HLA-DPB1 (BioGRID) [PMID 33961781]; HLA-DQA1 (BioGRID) [PMID 33961781]; HLA-DQB1 (BioGRID) [PMID 33961781].
TAPBP interacts with HLA-E (HPRD) [PMID 9545232]; HLA-F (IntAct/HPRD) [PMID 9545232, 26439010]; HLA-G (HPRD) [PMID 9545232]; HSP90AA1 (IntAct) [PMID 26439010]; HTR2C (IntAct/BioGRID) [PMID 28514442, 33961781]; HULC (BioGRID) [PMID 32572027]; IDS (BioGRID) [PMID 33961781]; IL5RA (BioGRID) [PMID 33961781]; ISG15 (BioGRID) [PMID 33024031]; KLK15 (BioGRID) [PMID 33961781]; KLKB1 (BioGRID) [PMID 10508608]; LMBR1L (BioGRID) [PMID 31073040]; LPAR1 (BioGRID) [PMID 33961781]; LPAR2 (BioGRID) [PMID 33961781]; LYZL2 (BioGRID) [PMID 33961781]; MIS18A (IntAct) [PMID 26439010]; MOV10 (IntAct/BioGRID) [PMID 22658674, 26439010]; NXF1 (BioGRID) [PMID 22658674]; PDIA2 (HPRD) [PMID 17055437]; PDIA3 (IntAct/BioGRID/HPRD) [PMID 9545232, 10508608, 11823531, 17055437, 17170699]; PILRB (BioGRID) [PMID 33961781]; PRG2 (BioGRID) [PMID 33961781]; PRKN (BioGRID) [PMID 35256949]; RIGI (BioGRID) [PMID 32513696]; SDF2L1 (BioGRID) [PMID 33961781].
TAPBP interacts with SFTPC (BioGRID) [PMID 33961781]; SMC2 (IntAct) [PMID 26439010]; TAP1 (IntAct/BioGRID/HPRD) [PMID 10508608, 11823531, 11884415, 12213826, 17055437, 18802093 and 1 more]; TAP2 (IntAct/BioGRID/HPRD) [PMID 10508608, 12213826, 17055437, 19201886]; TAX1BP1 (BioGRID) [PMID 33545068]; TGOLN2 (BioGRID) [PMID 35696571]; TMEM106A (BioGRID) [PMID 33961781]; TMEM106B (BioGRID) [PMID 33545068]; TRIM67 (BioGRID) [PMID 36215168]; UBC (BioGRID) [PMID 28190767]; VIPR1 (BioGRID) [PMID 33961781].
TAPBP is in a complex with PDIA3 (IntAct) [PMID 14681455, 14732712].